Cell type: Sympathoblasts, Adrenal
Species: Homo sapiens
Database: ScType database
Tissue: Adrenal

Expressed markers (15):
CFAP46, RP5-1096J16.1, SERTM2, AKAIN1, NPAS4, KLK4, PENK, PPP1R17, ARC, RP11-17A4.2, RP4-718N17.2, VWA5B1, TAFA3, RP11-542G1.2, SLC24A2
